Organism: Rattus norvegicus
Source: Rat Genome Database disease ontology annotations
Evidence codes: ISO sequence orthology

Genes annotated directly (6):
- Morc2 (MORC family CW-type zinc finger 2): ISO from ClinVar PMID:25741868
- Rlim (ring finger protein, LIM domain interacting): ISO from ClinVar PMID:25741868
- Mecp2 (methyl CpG binding protein 2): ISO from ClinVar PMID:25741868
- Cacna1d (calcium voltage-gated channel subunit alpha1 D): ISO from ClinVar PMID:25741868
- Surf1 (SURF1, cytochrome c oxidase assembly factor): ISO from ClinVar PMID:17576681
- Auts2 (activator of transcription and developmental regulator AUTS2): ISO from ClinVar PMID:25741868

Further genes annotated to more specific terms (2):
Kmt2a, Kdm6a

Disease: paralytic squint
Identifier: DOID:10863
Synonyms: incomitant dissociation; paralytic strabismus
Parent terms: is a strabismus
Child terms with annotated genes: fourth cranial nerve palsy (2)
